# BIOCARTA_TCRA_PATHWAY

Organism: Homo sapiens
Source: MSigDB C2, Enrichment Map gene sets

Genes (11):
HLA-DRB4, LCK, HLA-DRB5, CD3E, FYN, HLA-DRB1, ZAP70, CD3D, HLA-DRB3, PTPRC, CD3G
